# anatomical structure regression

Organism: Mus musculus
Source: Gene Ontology annotations
Aspect: biological process
Evidence codes: IMP mutant phenotype

The developmental process in which an anatomical structure is destroyed as a part of its normal progression.

Genes annotated directly (5):
- Cd248 (CD248 antigen, endosialin): acts upstream of or within, IMP PMID:22740442
- Lef1 (lymphoid enhancer binding factor 1): acts upstream of or within, IMP PMID:16163358
- Lrp5 (low density lipoprotein receptor-related protein 5): acts upstream of or within, IMP PMID:16163358
- Spi1 (Spi-1 proto-oncogene): acts upstream of or within, IMP PMID:16163358
- Wnt7b (WNT family member 7B): acts upstream of or within, IMP PMID:16163358

Further genes annotated to more specific terms (14):
Amh Bmpr1a Drd2 Flt1 Gli1 Gli2 Ninj1 Opn4 Opn5 Slc17a6 Slc6a3 Smad5 Smad9 Th

Identifier: GO:0060033
Parent terms: is a developmental process; part of anatomical structure morphogenesis
Child terms with annotated genes: Mullerian duct regression (4); notochord regression (2); hyaloid vascular plexus regression (8)
